Organism: Caenorhabditis elegans
Source: Gene Ontology annotations
Aspect: biological process
Evidence codes: IBA biological aspect of ancestor

Genes annotated directly (2):
- dyci-1 (WD_REPEATS_REGION domain-containing protein): involved in, IBA
- wdr-60 (WD Repeat protein): involved in, IBA

Further genes annotated to more specific terms (68):
- cyy-1 (Cyclin-Y)
- ift-20 (Intraflagellar transport protein 20 homolog)
- klc-2 (Kinesin light chain)
- osm-5 (Intraflagellar transport protein 88 homolog)
- ift-81 (Intraflagellar transport protein 81 homolog)
- osm-12 (BBSome complex member bbs-7)
- dyf-6 (Intraflagellar transport protein 46 homolog)
- dlc-1 (Dynein light chain 1, cytoplasmic)
- dyf-2 (WD repeat-containing protein dyf-2)
- arl-13 (ADP-ribosylation factor-like protein 13B)
- bicd-1 (Protein bicaudal D homolog)
- dyf-13 (Intraflagellar transport protein 56 homolog)
- bbs-1 (BBSome complex member BBS1)
- cln-3.1 (Battenin)
- egal-1 (Egalitarian protein homolog)
- sam-4 (BLOC-1-related complex subunit 5)
- unc-83 (KASH domain-containing protein;Nuclear migration protein unc-83)
- ift-43 (Intraflagellar transport protein 43 homolog)
- osm-6 (Intraflagellar transport protein 52 C-terminal domain-containing protein)
- arp-1 (Actin)
- F42C5.9 (PH domain-containing protein)
- dyf-5 (Serine/threonine-protein kinase dyf-5)
- unc-116 (Kinesin heavy chain)
- ifta-2 (Intraflagellar transport associated protein 2)
- unc-76 (MitMem_reg domain-containing protein;UNC-76)
- che-11 (WD_REPEATS_REGION domain-containing protein)
- dyf-11 (TRAF3-interacting protein 1)
- arp-11 (Actin-related protein 10)
- unc-104 (Kinesin-like protein unc-104)
- ift-139 (Tetratricopeptide repeat protein 21 homolog)
- osm-1 (Intraflagellar transport protein osm-1)
- cdka-1 (Cyclin-dependent kinase 5 activator 1)
- klp-6 (Kinesin-like protein)
- dhc-1 (Dynein heavy chain, cytoplasmic)
- lis-1 (Lissencephaly-1 homolog)
- F52B5.2 (Protein kinase domain-containing protein)
- dli-1 (Dynein light intermediate chain)
- stau-1 (DRBM domain-containing protein)
- pct-1 (Cyclin-dependent kinase 17)
- klp-11 (Kinesin-like protein)
- nud-2 (Protein nud-2)
- daf-10 (Intraflagellar transport protein 122 homolog)
- che-3 (Cytoplasmic dynein 2 heavy chain 1)
- ifta-1 (Anaphase-promoting complex subunit 4-like WD40 domain-containing protein)
- klp-20 (Kinesin-like protein klp-20)
- xbx-1 (Cytoplasmic dynein 2 light intermediate chain 1)
- dyf-1 (Tetratricopeptide repeat protein 30 homolog)
- sad-1 (Serine/threonine kinase SAD-1)
- lmn-1 (Lamin-1)
- dyf-3 (Clusterin-associated protein 1 homolog)
- apd-3 (AP-3 complex subunit delta;AP-3 complex subunit delta domain-containing protein)
- cdk-5 (Cyclin-dependent-like kinase 5)
- samp-1 (Transmembrane protein 201 homolog)
- arl-8 (ADP-ribosylation factor-like protein 8B)
- bbs-8 (Tetratricopeptide repeat protein 8)
- che-13 (Intraflagellar transport protein che-13)
- ift-74 (Intraflagellar transport protein 74 homolog)
- syd-2 (Liprin-alpha)
- osm-3 (Osmotic avoidance abnormal protein 3)
- trak-1 (HAP1 N-terminal domain-containing protein)
- dnc-2 (putative dynactin subunit 2)
- kap-1 (Kinesin-associated protein)
- ril-2 (RNAi-Induced Longevity)
- unc-84 (Nuclear migration and anchoring protein unc-84)
- miro-1 (Mitochondrial Rho GTPase 1)
- Y67A10A.7 (Armadillo repeat-containing domain-containing protein)
- syd-1 (Rho GTPase-activating protein syd-1)
- cln-3.2 (Battenin)

GO term: transport along microtubule
The movement of organelles or other particles from one location in the cell to another along microtubules, driven by motor activity.
Identifier: GO:0010970
Synonyms: establishment of localization by movement along microtubule; movement along microtubule
Parent terms: is a microtubule-based movement; is a cytoskeleton-dependent intracellular transport; is a microtubule-based transport
Child terms with annotated genes: axo-dendritic transport (20); intraciliary transport (31); organelle transport along microtubule (28); protein transport along microtubule (1)
